Organism: Homo sapiens
Source: miEAA, miRPathDB GO Biological process mature

microRNAs (99):
hsa-let-7b-5p hsa-miR-1-3p hsa-miR-1-5p hsa-miR-100-5p hsa-miR-101-3p hsa-miR-106b-5p hsa-miR-10b-5p hsa-miR-125a-5p hsa-miR-125b-1-3p hsa-miR-126-3p hsa-miR-127-3p hsa-miR-128-3p hsa-miR-130a-3p hsa-miR-130b-3p hsa-miR-133b hsa-miR-135a-5p hsa-miR-138-5p hsa-miR-141-3p hsa-miR-142-3p hsa-miR-145-5p hsa-miR-146a-5p hsa-miR-148a-3p hsa-miR-149-5p hsa-miR-153-3p hsa-miR-155-5p
hsa-miR-15a-5p hsa-miR-15b-5p hsa-miR-16-5p hsa-miR-17-5p hsa-miR-181a-5p hsa-miR-181b-5p hsa-miR-184 hsa-miR-185-5p hsa-miR-186-5p hsa-miR-18a-5p hsa-miR-190a-3p hsa-miR-193b-3p hsa-miR-195-5p hsa-miR-198 hsa-miR-199a-5p hsa-miR-19a-3p hsa-miR-200a-3p hsa-miR-200b-3p hsa-miR-200c-3p hsa-miR-203a-3p hsa-miR-205-5p hsa-miR-206 hsa-miR-20a-5p hsa-miR-21-5p hsa-miR-210-3p
hsa-miR-214-3p hsa-miR-215-5p hsa-miR-218-5p hsa-miR-22-3p hsa-miR-221-3p hsa-miR-223-3p hsa-miR-25-3p hsa-miR-26a-5p hsa-miR-27a-3p hsa-miR-29a-3p hsa-miR-29b-3p hsa-miR-302a-5p hsa-miR-30a-5p hsa-miR-30c-5p hsa-miR-31-5p hsa-miR-323a-3p hsa-miR-324-3p hsa-miR-331-3p hsa-miR-342-5p hsa-miR-34a-5p hsa-miR-34c-5p hsa-miR-361-5p hsa-miR-376c-3p hsa-miR-424-5p hsa-miR-429
hsa-miR-448 hsa-miR-451a hsa-miR-484 hsa-miR-487a-3p hsa-miR-491-5p hsa-miR-494-3p hsa-miR-497-5p hsa-miR-503-5p hsa-miR-5587-3p hsa-miR-615-3p hsa-miR-625-3p hsa-miR-663a hsa-miR-664a-3p hsa-miR-6789-5p hsa-miR-6824-5p hsa-miR-6875-5p hsa-miR-744-5p hsa-miR-877-5p hsa-miR-9-3p hsa-miR-9-5p hsa-miR-92a-3p hsa-miR-92b-3p hsa-miR-93-5p hsa-miR-99b-3p

microRNA set: regulation of organelle organization
